Organism: Mus musculus
Source: miEAA, GO Annotations indirect mature

microRNAs (55):
- mmu-miR-223-3p
- mmu-miR-3076-3p
- mmu-miR-362-3p
- mmu-miR-669f-3p
- mmu-miR-26a-5p
- mmu-miR-3090-3p
- mmu-miR-339-5p
- mmu-miR-496a-3p
- mmu-let-7b-5p
- mmu-miR-219a-5p
- mmu-miR-425-5p
- mmu-miR-466i-3p
- mmu-miR-142a-3p
- mmu-miR-93-5p
- mmu-miR-139-5p
- mmu-miR-410-5p
- mmu-miR-706
- mmu-miR-17-5p
- mmu-miR-7b-5p
- mmu-miR-5113
- mmu-miR-1912-3p
- mmu-miR-875-5p
- mmu-miR-466l-3p
- mmu-miR-324-3p
- mmu-miR-329-3p
- mmu-miR-667-3p
- mmu-miR-297a-5p
- mmu-miR-10a-5p
- mmu-miR-471-3p
- mmu-miR-205-5p
- mmu-miR-98-5p
- mmu-let-7i-5p
- mmu-miR-15a-5p
- mmu-miR-335-3p
- mmu-miR-340-5p
- mmu-miR-30e-5p
- mmu-miR-1955-5p
- mmu-miR-143-3p
- mmu-miR-377-3p
- mmu-miR-146a-5p
- mmu-miR-3082-5p
- mmu-miR-665-3p
- mmu-miR-743a-3p
- mmu-miR-324-5p
- mmu-miR-3102-3p
- mmu-miR-181b-5p
- mmu-miR-541-5p
- mmu-miR-3062-5p
- mmu-miR-10b-5p
- mmu-miR-342-3p
- mmu-miR-3470b
- mmu-miR-488-3p
- mmu-miR-743b-3p
- mmu-miR-489-3p
- mmu-miR-338-3p

microRNA set: cell redox homeostasis (GO:0045454)
